Organism: Aspergillus nidulans FGSC A4
Source: Gene Ontology annotations
Aspect: molecular function
Evidence codes: IBA biological aspect of ancestor

Genes annotated directly (2):
- ANIA_03038 (rRNA 2'-O-methyltransferase fibrillarin-like protein): enables, IBA
- ANIA_00745 (rRNA 2'-O-methyltransferase fibrillarin family protein): enables, IBA

GO term: histone H2AQ104 methyltransferase activity
Catalysis of the reaction: L-glutamine(104)-[histone H2A] + S-adenosyl-L-methionine = N(5)-methyl-L-glutamine(104)-[histone H2A] + S-adenosyl-L-homocysteine + H+. Note that this corresponds to Q105 in yeast.
Identifier: GO:1990259
Synonyms: histone glutamine methylase activity; histone glutamine methyltransferase activity; histone-glutamine methyltransferase activity; histone-glutamine N-methyltransferase activity
Parent terms: is a protein-glutamine N-methyltransferase activity; is a histone H2A methyltransferase activity
